Signature: Pancreas_Harada08_34genes
Species: Homo sapiens
Database: GeneSigDB
Description: Table 1a. Frequent increased gene copy numbers identified by SNP arrays  Abbreviations: DCN  DNA copy number. The complete list of copy numbers in all the genes across the entire genome is available in Supplementary Table 2. a Total number of regions in which a gene copy number was increased. b The number of cases in which low-level gain (DCN=3 or 4) was observed. c The number of cases in which high-level amplification (DCN5) was observed.
Tissue: Pancreas
Study organism: Human
Platform: Affymetrix SNP chips
Source paper: PMID 17952125, Table1a1

Genes (24):
DDR2, EGFR, MIR488, LAMC1, SKAP2, ASTN1, ERBB2, FN1, MYC, BRINP2, KRAS, PAPPA2, CPNE4, U6, NMNAT2, LAMC2, TNR, MIR148A, NCOA3, AL359758.1, HNF4G, RAB2A, SMG7, PDE4DIP
